Gene set: transferases
Species: Homo sapiens
Database: Harmonizome dataset GeneRIF Biological Term Annotations
Set type: biological term
Association: gene-biological term associations from literature-supported statements describing functions of genes
Measurement: association by literature curation

Genes (10):
- ABO (ABO, alpha 1-3-N-acetylgalactosaminyltransferase and alpha 1-3-galactosyltransferase)
- DNAJC5 (DnaJ heat shock protein family (Hsp40) member C5)
- GSTM1 (glutathione S-transferase mu 1)
- GSTT1 (glutathione S-transferase theta 1)
- OGT (O-linked N-acetylglucosamine (GlcNAc) transferase)
- PNPLA4 (patatin like domain 4, phospholipase and triacylglycerol lipase)
- SNAP23 (synaptosome associated protein 23)
- SNAP25 (synaptosome associated protein 25)
- TUT4 (terminal uridylyl transferase 4)
- TUT7 (terminal uridylyl transferase 7)
